GO term: S-adenosyl-L-methionine transport
Species: Xenopus tropicalis
Database: Gene Ontology annotations
Description: The directed movement of S-adenosylmethionine, S-(5'-adenosyl)-L-methionine, an important intermediate in one-carbon metabolism, into, out of or within a cell, or between cells, by means of some agent such as a transporter or pore.
Identifier: GO:0015805
Synonyms: S-adenosyl methionine transport; S-adenosylmethionine transport; SAM transport
Parent terms: is a sulfur compound transport
Child terms with annotated genes: S-adenosyl-L-methionine transmembrane transport (1)
Aspect: biological process
Evidence codes: ISS sequence or structural similarity

Genes annotated directly (1):
- slc25a26 (solute carrier family 25 (S-adenosylmethionine carrier), member 26): acts upstream of or within, ISS
